Organism: Homo sapiens
Source: GTRD 20.06 (part 7 of 7)
Method: at least one ChIP-seq meta-cluster of the factor in the promoter, -1000 to +100 bp from the transcription start site

Bound genes, continued:
HHATL THUMPD1 IGLV1-47 BRPF3 LOC124904802 TAMALIN RPS21 PNLDC1 TNIP1 RBM12B-DT GALC KILH AC011374.1 AC012485.1 GCGR WARS2-AS1 ENSG00000270008 ATIC ENSG00000270149 AL031705.1 CFAP298 CEP85 TENM4 PCBP1 ZNF680
PLEKHB2 SV2B EDIL3-DT ENSG00000253288 CCNE2 MICOS10 U47924.2 AC107373.2 MYO1H TMEM123 SNAPC1 ENSG00000267059 ENSG00000279201 AC005779.1 CDON RAET1E-AS1 HOXC4 ENSG00000235021 CCNA2 SPTBN4 ENSG00000224467 PHYH REDIC1 SH3GL1 SAMMSON
LENG8-AS1 RNVU1-31 TCEA1 ACVR1C TAX1BP1-AS1 FBXO28 CFAP73 ATXN10 PSPH SNORD25 AKR7A2 TNFRSF10A-DT MIR3199-2 POLR2I PFN4 PAPSS2 ZBTB44 KLF15 ENSG00000233457 GNL3 NUDT17 LINC02684 ALKBH1 ENSG00000254105 LINC01800
ADAMTS16 CDK5R2 ECE1 AC012456.2 MRPS18C LIMD2 TARID ENSG00000214743 RAB3IP DGKH GTF3A TXNDC11 KLHL2 YBX3 SLC12A8 RSPH4A EIF4B LMO3 IGFN1 ADH5P3 RNPEPL1 ENSG00000133961 OIP5 MAPK14 PMF1
LHPP METTL17 ANKRD34B KDM5B ST8SIA2 CAPN3 OXCT1 AC104836.1 TAF1L GLT8D1 ZNF621 KRR1 ENSG00000268643 DDX39B MSH3 MMS22L FAM114A2 TBC1D22A POLR1A AL356019.1 ENSG00000267463 MAP2K7 SNORA50C ANPEP SNU13
KCNIP2 NARF-AS2 ENSG00000240050 SPNS3 GPR199P BRMS1 ENSG00000255992 DDX1 CRLF1 SLC39A7 ZNF592 CTRB1 ENSG00000246334 FNTB DSC3 ACKR5 AC098828.2 LINC00839 ING2 ASB7 ENSG00000279656 HOXD1 PLEKHM1P1 ENSG00000271538 GABRB1
KRTAP5-AS1 ENSG00000280120 TANK SNCAIP SLC17A5 MYL12A PDYN XKRX ENSG00000260870 CLSPN DIO3OS EML4 ENSG00000279886 AC011498.6 ABCC8 AL049597.2 TMEM70 USPL1 ZBTB8B ENSG00000227934 EPHA2 TRAV13-2 AMACR CALML5 CRKL
ACAP3 AC005606.2 JADE2 ZEB2 C5orf34 GRB7 RBFOX2 UXT-AS1 TRIP6 ZNF268 ILF2 ATP6V0A4 TMEM259 AL445645.1 LINC03011 GRM8 HMG20B BZW1-AS1 CACNA1B GABPB1 ZNF503-AS1 ENSG00000234564 IFNAR1 RALGDS NUDT16
HHAT TLL2 PLEKHG2 ENSG00000258675 ANKHD1-EIF4EBP3 AGR2 Z99943.1 TGM5 CPT1A C1QTNF1 AL139286.2 GPR35 ZNF346 ENSG00000200488 ENSG00000278952 DCP1A ZNF134 RN7SL442P RPS16P6 ENSG00000283196 DICER1 MAZ PPFIA2 PCYOX1 OAS3
NEMP2-DT ENSG00000256206 ZNF789 NFIA-AS1 ENSG00000234683 DAZL NDP-AS1 ESCO2 AC022447.5 FGFR1 ZNFX1 ITGA2 ARFIP2 CBX3 BCL9L ARRDC1-AS1 UBE2E3 ODAD4 PTGR1 NFKBID GFM1 ENSG00000231170 ENSG00000254363 LIX1 P2RY8
UQCC2 NUP214 AC091588.2 ATP6V0E2-AS1 PLEKHA3 THBD OAZ1 MARK2 SNHG15 ACSL6 RBP1 HERC4 NSRP1 MUC20 LINC01148 NMNAT3 ID2 TRMT6 ENSG00000279407 RNF19A MRPL12 CLDN16 ENSG00000277602 LINC02870 AC026202.3
NENFP3 ENSG00000235848 TBK1 ENSG00000280354 HOMER3 AL022323.2 CYTH3 TEDC1 NAPSA AC010761.5 ENSG00000267582 BCL2L2 AC087164.1 PFKM ISM2 STAT4-AS1 NECTIN3 ZSCAN5A SMAD5 BUB1B ENSG00000261439 PIM3 ENSG00000270607 TRIM7 HSPA1B
GRIK4 ALG5 LINC02056 ENSG00000258373 LOC101929073 RNF220 SMARCAD1 ADGRL4 ENSG00000242337 DIO1 SPAG1 TRMT9B NAP1L1 DENND1C SPOCK1 AC100793.2 TASP1 CLCN1 HIRA RNVU1-1 FKBP4 GLB1L3 MYADM ST3GAL1 MIR4453HG
XAB2 ENSG00000259498 POLB HOXC5 CHMP6 DPH3 SH3BP2 SNAP29 AL160411.1 ENSG00000270412 GNA12 AC100847.1 ENSG00000236165 NGRN KIF23-AS1 PDAP1 LYSMD2 TIMELESS AGA ZNF343 AL354824.1 ENSG00000259231 ZRANB3 DPY19L2 STMN1
AP000997.3 KCND1 KIF1A NANS ARPC5L CNGA4 PURG MCIDAS AC108482.1 ZNF12 UBL7 MYBPC2 FBXO27 HOXD9 SYS1-DBNDD2 SNX27 ATG5 RAB7B BCAS3 ENSG00000267764 LYRM7 MAP3K1 SPECC1L PET100 OTUD1
TM9SF3 HES2 XRCC1 TSPAN1 ANO6 ZBTB7A WHR1 CMAHP MLLT10 ENPP1 JRKL LINC02458 TRMT112 ZBTB45 CBY3 KLF10 STAU2-AS1 AC009511.2 ANXA7 LIFR ZNF321P RNASE8 LOC105376892 OSGEPL1-AS1 ENSG00000283352
MRC2 RPL23AP8 RPA2 ANKRD53 EEF1A1P23 SMIM14-DT UBE2V2 CSNK1G2-AS1 ENSG00000258128 SNHG19 DOCK7 ZNF570 LOC100507384 IFT140 NIT1 ENSG00000234782 FEZF2 C19orf47 AMD1 ENSG00000280744 ZC3H10 GOT2 ECI2-DT BCAN SUGCT
RNU12 KLHL17 ENSG00000279473 CSRNP2 AC064805.1 ACVR2B AL442067.1 ZNF223 RPL36A-HNRNPH2 TJAP1 COL9A1 DLEU2 ENSG00000260249 ZNF738 GRINA ANKRD12 MAGI1 AC137579.1 CFAP210 PLPP1 MOV10 ENSG00000267147 MTMR3 PRRC2B LOC105370047
TCFL5 TMEM277P RCC2-AS1 GH2 GFPT1 PALD1 POLR1F AC004754.1 LINC00494 ETS1 RAD54B PRDM15 ENSG00000273129 SOD1 LINC00240 RPS3AP24 MIR3926-2 HOTAIRM1 PHOX2B ALAD KLRD1 PTPN1 AC026316.2 NCKAP5L DUSP5
CHAMP1 LOC100129434 ARHGAP32 INHA SLC22A16 RBIS AL137009.1 AC093512.1 AC114271.1 LAMTOR5 CES4A C19orf81 COG3 IRF5 RNA5SP430 MIR7106 RNU6-415P HTR3A STXBP5L PRELID2 CHPT1 PSMB8-AS1 TMEM14B-DT C11orf42 CD2AP
NIPBL CA9 UQCC6 WDR35 BRI3BPP1 CADPS2 ZNF44 ZNF821 RNA5SP84 EPCAM ABHD3 AC092675.2 MAP7-AS1 ENSG00000283635 ACAN ENSG00000239614 MED4 MTND5P11 CD164 CLDN19 TOR2A AMER1 POLR1G SCN4A EXOSC7
PRSS36 PDIA3 A4GALT KRT18P12 OR2L6P CCNI2 ANKRD34C-AS1 SDHAP3 RGL3 SCIRT RDH11 TBC1D8B RSBN1L LINC03062 TRGV9 RNVU1-3 ENSG00000224195 TMX4 PRRT2 ENSG00000105793 CDCA5 SKIL ZNF10 ASAH1 GAS7
NACA SNORD45C ACAD8 DEDD SGPP2 PNKD SCAPER ATP8B2 AL035250.2 RAPGEF4-AS1 ARFGEF2 ENSG00000197182 HERC3 GBA1LP SLA C3orf52 GTF2A1L PLEKHG4B SLED1 FLVCR2 ENSG00000224032 CTAGE16P TRBV6-8 IL5RA PAK1
RRN3 ENSG00000227243 ZCCHC12 ENSG00000226465 AC093249.2 BRWD1P3 RALBP1P1 SOCS3-DT PTPN12 ARHGAP11A AC135782.3 MTCO2P32 ELAPOR1 ENSG00000271340 RNMT LPCAT4 ENSG00000279581 GLS2 ACTR3C RRM2 PCED1B USP36 PCBP1-AS1 AC254629.1 Z97653.1
LOC101927769 DUBR MTO1 AKAP12 LOC105369885 ATP11C AKTIP NFIB-AS1 LINC02366 MT-TQ AFF3 PSMA7 MIB2 TBX6 IGLV2-11 COQ9 SLC27A3 AC073530.1 CCDC43 TLN1 RAG1 BX005019.1 PGK1 ARHGAP33 MIR5689HG
ENSG00000237092 ENSG00000260742 LRRC37A11P AC004803.1 PRAF2 ENSG00000260469 RNA5SP278 TMEM43 CAAP1 CSNK1A1 GAR1-DT LINC01482 ENSG00000231188 EGR2 POLR3G AC104417.2 ENSG00000257379 CORO1A DDOST ENSG00000253666 CEP57L1 AL139424.1 ENSG00000258048 RAB11A MRPS15
IER2 RPL34 CMTM3 ACTB NDUFA13 KHNYN EHHADH-AS1 ENSG00000229220 PPFIA3 GNAI3 AC025287.2 MOB3C COL4A3 LINC01134 ENSG00000241456 ZNF443 ARHGAP1 ENSG00000276428 STAT3 CA5BP1 C2orf42 JMJD8 VPS8 IGSF3 ZBED5
KRTAP19-1 LRRC74B SULT1A1 LINC02522 XRCC4 ENSG00000273537 ULK3 KPNA4 AC010624.2 LINC01816 ZNF608 PGM5P2 SLC25A3 BARD1 AC026191.1 IGSF22 MAP3K9 ANKRD10 COL1A1 AC022447.2 DNAJB12 ENSG00000213362 ENSG00000180071 FBXL9P MIR3137
TATDN1 LOC105373418 KLHL25 MVB12B TATDN2P1 ABLIM3 ENSG00000267426 TTC21A USF1 LTF NPTX2 CAV3 DKK2 CNPPD1 ENSG00000213250 ENSG00000226853 ALPL WWP1-AS1 AC008736.2 HGFAC ISG20 ARL5AP3 ENSG00000279956 ACTR2 ENSG00000235095
RNU1-58P PFDN6 PLCD4 CLVS2 LINC01535 TTBK1 ENSG00000197214 OXA1L RPL34-DT ZFAND4 ENSG00000234062 ENSG00000226261 MIR4266 ZNF774 AC002091.1 YWHAZ ENSG00000272104 SPINDOC TPRN RCAN3 CDCP2 RBM6 MIR4488 CPNE2 GATA5
ENSG00000273674 MEIS2 ENSG00000274864 LINC01011 LINC02615 AL035425.2 GPR137 VPS41 MCTP2 ENSG00000255730 AC004069.1 JDP2 ENSG00000203497 BFSP2 ENSG00000261886 LINC01044 AL021878.2 RNU7-127P C21orf91 KIF13A SCARNA2 SLC19A1 TMSB15B RPL37A SNORA3C
ENSG00000233275 AC006511.4 SIPA1L2 MIR3199-1 SNX12 AL356441.1 ENSG00000261348 MCOLN3 CCPG1 KLC2 TRAF3IP2 UBE2O CALM3 AL359711.2 CRISPLD2 NHLRC2 CFAP20DC MEGF8 SKIC8 ENSG00000230323 NUTM1 PSMD2P1 AC018635.2 ENSG00000258568 MIR1293
DOCK5 CDCA4 MRPL3 LINC02709 AC005288.1 ENSG00000236107 ENSG00000254633 SUMO2 DLG4 LINC00879 AL023881.1 AOPEP AC015712.1 MIR1258 DXO KCNJ11 KLC4 FRS3 TACR3 ENSG00000280270 PSMB1 ARFIP1 ENSG00000257953 AC124276.1 AC018761.2
CPEB2 SLC2A4 OTOG DDX19A AP000254.2 AP1AR ENSG00000236244 GLE1 PDE9A PLK4 ENSG00000200084 ETFDH ENSG00000242992 CALM2 ENSG00000245322 AL392086.1 STX7 CMPK2 GK MRPS16 KIFAP3 FAM86FP IFITM3 COQ8B ZNF33B
SNORC PSMD9 ZDHHC1 MIR575 NFKB1 RORC STYXL1 ENSG00000277941 TOX2 CDC20-DT AC092807.2 MIDN RBPJ THAP3 PWWP2A DNM1 RGR ENSG00000259416 WDR35-DT ANKRD36C ENSG00000144158 SEC22C RERG-AS1 RN7SL521P ENSG00000263709
MAK ENSG00000228065 AL732292.2 SLC44A2 OSBPL6 TEFM GPR17 PPRC1 RAD18 PAN2 CRIPTO CIBAR2 SLC6A20 TGFA MTRES1 RTCA RPL21 ZFPL1 RB1-DT TTPAL RRAD THBS4 ATP5F1A ENSG00000280277 AL357078.1
BYSL INTS6P1 CTNNBIP1 LINC02108 SHISA6 SFXN2 CCDC88A ACTR5 BCL2L11 KMT5A ZNF655 NKAIN4 SESTD1 GEN1 AC116021.1 PDE2A URM1 ENSG00000280187 HSPA8 LOC100420569 PRPS1L1 MIR1343 AF213884.3 CCDC150 MRPS21
ENSG00000279326 ZMYM2 ENSG00000260729 CSF1 ATP6V1F VPS33A ANKRD63 CNPY4 LINC01738 NALT1 CHCT1 PRKRA ENSG00000272410 LINC00665 PAK3 MGAM2 LINC01779 AF111169.2 EDEM3 PDE8A ENSG00000253633 CBL AIG1 LTN1 KDELR1
PPP1R26 PTGR3 DHODH KCTD19 ENSG00000250347 DLGAP4-AS1 SPATA6L MBOAT1 ENSG00000280338 GYG1 ENSG00000250705 RGMB ENSG00000255641 TOB2 MYO1A LINC00690 AC009163.4 USP44 ENSG00000260081 GTF3C3 TMEM147-AS1 RN7SKP92 RSRC2 INPP5B LMTK3
ENSG00000232218 ITGB1BP2 ECHDC2 NRCAM SDHD ENSG00000282912 MARCHF5 APH1A ENSG00000263809 AMZ2 ATP1A2 IQCH-AS1 RITA1 ENSG00000248161 PELO ZNF543 S100A14 PCNX4 H2BC15 TSTD2 ENSG00000267178 LAP3 EPHB2 SLFN12L ENSG00000267002
TBXAS1 ENSG00000259570 PTPRM TFB2M SPATA24 POSTN RPGR ENSG00000237728 PEX39 CXADRP3 FAM237B INPP5A YTHDC1 MIR148A RNU6-745P NID2 SMC6 LRP12 LEPR PTCD1 ZNF384 SPIDR CH25H AC009486.1 AC010223.1
KIF26B AC022447.6 DNAH3 B3GALT5 ENSG00000180221 KLHL10 RGS4 MIR4515 CIMIP2C TSLIG3B CSTB CHAT PIK3C3 MROH1 ADGRE3 HS6ST3 DPH6 AC068724.1 ZFP91 EIF3L MCTS2 PLCB3 PLK2 MIR4522 C1RL
UBE2S MEX3B RN7SL444P TPRG1L ENSG00000224887 ENSG00000278922 HSPA4L HCG22 ATG3 DMWD ENSG00000213761 RNU6-288P SPNS1 SPCS2 CCDC89 RPL7P25 AC002470.1 AC095057.2 AL355472.2 ENSG00000246982 GMPPA MED20 RRP9 NCR1 CSGALNACT1
CAPN1-AS1 ENSG00000250282 ENSG00000274396 ABHD2 AC011466.1 INTS10 COL14A1 NPHP3-ACAD11 TARBP2 NR1D1 UBE2C VAPA RNU7-54P ENSG00000260584 NAPSB ENSG00000254333 SCG2 ENSG00000232970 A1BG-AS1 AKAP9 COQ7 COG4 BMPER LAMTOR2 FANCL
BTNL12P ENSG00000272752 ENSG00000224637 NRSN2-AS1 PNN ENSG00000253213 COPS7A FGD1 PTPRE ANKZF1 AC233992.3 DLG1 F11R STAG3L4 ENSG00000283321 EWSAT1 HPX ENSG00000273472 AK5 GBA2 ENSG00000273796 RNF32 EMG1 RUSF1 DST
ENSG00000260650 TRAJ3 PIK3AP1 HMGXB4 TMEM185A AC239800.2 ENSG00000224806 ENSG00000216519 ENSG00000231684 LOC124904695 SLC38A9 ENSG00000164393 ENSG00000158747 ENSG00000219095 IGBP1C KRT18P18 GATA6 CAPN12 ATP6V1E1 POLR2E CTNNA2 FCRL6 ENSG00000267642 FEZF1-AS1 TAF1A
AC023034.1 RTL8A RNU6-1 ENSG00000283010 TP53I13 C9orf72 AUH PSEN2 CBX1 VSIR SOBP CRTC3-AS1 AC009127.1 KCTD13 NKRF IMMP1L CECR2 FOXB2 TMEM51-AS2 FASTKD4 TUFMP1 ASTN1 MS4A6E ENSG00000254170 ENSG00000236540
UQCRFS1-DT SLC47A2 FAM228B N4BP3 HES5 UTP25 PARVB MIR587 MIR762 ENSG00000183308 MSX1 RPS6 SLC16A6 AC015849.4 TTC31 ENSG00000232162 DUSP9 IKBKE RPL13AP11 RPS10-NUDT3 ZNF75D POFUT1 RFT1 DNAJB11 OPA1
HEMK1 NRP1 ENSG00000274051 ENSG00000214584 OR2W1-AS1 LCE1E ENSG00000218198 CHAF1B CYP4A22 CHN2 WNT6 ENSG00000279273 ENSG00000235924 FAM131C DDX39B-AS1 SCP2 ADGRA2 NCOA1 PHF7 SH3BGRL3 ENSG00000272562 ENSG00000217447 LOC100421259 SPTBN5 EPHA1
AC025580.3 CHERP ENSG00000251079 SNORD48 EYA3 PKP2 TRIM69 AC112219.2 PGBD4 AL121944.1 ENSG00000258957 ENSG00000254348 LOC102723971 MED13L FNBP1 CNBP MSLN DNAJB5 PRR11 ENSG00000226577 HEATR5A RNVU1-27 TOM1 CDSN C4orf46
REL RABGAP1L-AS1 BNIP3P45 CXXC4 GPALPP1 ATP6V1G2 ENSG00000276991 ZNRF1 TMEM223 SLC37A2 AQP4-AS1 MAST3 MT1X ZBTB24 ARHGEF12 LOC102724446 RHOT2 PTPN13 SQOR AP001972.2 ENSG00000231909 SPINK7 MYO6 AL591167.1 L3MBTL1
ENSG00000278667 AC004825.2 MIR3065 FAAH HRK EVL MIR548J ENSG00000260188 CA2 RBM7 ADIRF ESR1 NIPAL3 KCTD21-AS1 RRAGC-DT PDCD6IP ACY3 LOX LOC124902940 DDR2 ZNF133 TALDO1 SCGB1C2 TTC22 TFB2MP1
AKAP3 C16orf86 EPS8L2 RNU6-1311P ABCA4 ANTXR1 TRIM26 TIPE1 MIR1302-3 HMGB2 AC026992.1 PRKCQ-AS1 CD83P1 HIF1AN MIR625 LOC100420423 SPATA6 ENSG00000213790 ZDHHC2 TTYH2 ENSG00000232727 MYO10 ZFHX3 ZNF747-DT EGLN2
VSTM2L PKDCC RN7SL417P ENSG00000267314 TTLL5 KLC3 AL691403.2 CCNDBP1 BTN1A1 STAC2 ACTG1P19 STARD13 ENSG00000239783 PCCA SHD SYNJ1 AC104985.2 AKAP17A DNMBP-AS1 GPR63 MIR4434 MIR6832 AC053503.5 ZGPAT ENSG00000244061
DHRS11 ENSG00000230813 ASIC3 LOC101929718 LINC02846 MAPK12 ENSG00000224486 AMN1 ENSG00000228288 ENSG00000255508 ENSG00000276386 ASH2L LRIG2-DT DDX4 SRSF10 TMEM9B WDR45B LTA4H CASP6 CEP76 HAPLN3 SPATS2L CCDC40 AC008735.2 COL5A1
PDLIM2 TMEM186 ABHD6 ENSG00000273155 ACE ABCD2 ENSG00000231584 RIBC2 PSMB3 RACK1 ENSG00000279964 ENSG00000226967 SLC10A7 COPZ1 MAGI2 EEIG1 ENSG00000233366 INTS13 OPRM1 POLM LONRF1 ZNF75A SNTG2 ENSG00000228667 RAB5IF
BLOC1S4 CLEC10A ARHGEF17-AS1 C20orf96 RAB3A VNN3P AC009097.4 PPP4R4 AC022087.1 ZNF475 CDIPTOSP AL353804.1 IQGAP2 FGFBP2 PTPRD FGF5 SLC38A8 MITF TRAV3 LRRC14 DOCK8 ADD3-AS1 CA14 PRPSAP1 ENSG00000268870
CREB3L1 ENSG00000253917 INSIG1 UPF3B NUBP2 ENSG00000259132 POLR3A HSD17B6 CNN2 MTG1 UVRAG PDE8B FAM53A PTPRS GS1-24F4.2 PRPF39-DT PHTF2 AC008735.1 NAPEPLD PDXDC1 COL6A2 RNU1-5P ISG20L2 ENSG00000251508 PGCKA1
WNT1 ADAMTS13 C19orf12 FUT9 ENSG00000223745 KYAT1 RNU6-283P IDE LOC100131465 CHRND RAB2A AP000350.5 TOR1AIP2 ENSG00000144455 ENSG00000261485 C5orf47 CEP68 COX19 ZNF829 LRCH4 RNF122 FOXA1 CLIP2 ZFP37 IRAG1
NORAD EPHA4 FAM120C MIR759 ANGEL2 HLA-E THSD4 NKAPD1 ENSG00000219529 LOC100419859 DENND6B SCO1 NRP2 NRXN1 ENSG00000203546 CIB4 CPXCR1 CPEB1 NKD1 LRP5 FYB2 PCDHGC3 GPR158 MRPS31 KIRREL3
ENSG00000214289 PIGW GNPAT AL162171.3 RN7SKP260 LRRC23 RGS17 AP005137.2 GTF3C2-AS1 CAPG IFT52 LINC00941 ACAD9 ENSG00000215296 ENSG00000218018 HJURP ATXN7L3 ITGAL DLX1 BTG1 DCDC2B LIPH CLMN AL358472.4 REX1BD
ZNF225 HM13 SMASR ATF7-NPFF CHMP4A KRT6A ENSG00000269145 MACROH2A1 DYNC1H1 PYGM AHCYL2 MORF4L2 TMEM17 LYPD6 GBF1 RUNDC3B RETREG3 SIPA1 GPR68 ENSG00000269646 EFNB3 ELOA-AS1 GDF15 PIK3IP1 SAMD13
RBMX HSD52 DIRC3 GABPA SLC17A1 ENSG00000259405 FUBP3 PRAME FRY LOC124909376 ENSG00000266969 MED7 PODXL2 SNX20 ENSG00000274775 KPNA6 TRGV8 AC022509.3 SNORA54 MIR4716 CACNA2D4 PTGER3 C9orf47 CFAP36 PRH1
BMP4 NFXL1 LINC01270 ELAVL1 ENSG00000253893 NEK8 GRHL2 HLA-C VPS13A HJV NDFIP2-AS1 RUNDC3A RPL7AP83 ENSG00000237126 GTF2H5 KRT223P ENSG00000248693 VAMP1 RNF225 TNFRSF13B ENSG00000223436 ATP2B2 MSANTD2-AS1 PITPNC1 TEX55
MSLNL ENSG00000283263 ENSG00000251161 ZHX2 PPM1N MIR4638 ALDH9A1 ENSG00000255541 LINC01140 SEMA6A ZNF423 LOC100421658 MORN5 F2 MTCL3 SF1 AC108058.1 ZNF775 SCARNA11 PLCH1 KLF13 CALR SNHG33 CRK NMNAT1
PDE4DIP PSMD11 ENSG00000266824 GNPNAT1 PPP1R15A MTFP1 TRAJ57 RNASEH2B CST9 SF3B1 AL139420.2 ADAR ENSG00000283101 RHPN1-AS1 TWIST1 BCLAF3 ANXA6 ENSG00000257411 AGAP2-AS1 ENSG00000259788 LOC124900400 MIR5695 FSCN3 NRAV CDH2
AL365436.2 SLC25A29 HMGCLL1 AC007029.1 AC006450.2 RPL26P8 ENSG00000224616 IFIT5 KCNJ5-AS1 ANK2 H2AC11 ESR2 REXO4 ANKRD42-DT RNF31 NIBAN1 SNHG12 FBXL17 ENSG00000230658 ANAPC7 FER1L4 RNU5E-6P MIGA2 DHRS2 FASTKD1
CSMD1 PKHD1L1 RAB14 MRNIP-DT NAB1P1 LOC124902964 BRAP LZTS2 AC007950.2 TRIM67 AL162713.1 NAA50 LINC02761 DGUOK-AS1 COMMD8 AL157414.2 CSPG5 ENSG00000231793 ASL PADI6 RNPC3 ADAM30 ENSG00000240002 AC092746.1 PCDHGA3
BCL7B MIR4500HG ZNF526 CSK AC104964.2 C1orf56 CCAR2 ENSG00000254860 HOXC-AS2 SINHCAF ENSG00000283064 COL18A1-AS2 ITGB5 ENSG00000234922 PSMB9 SWSAP1 ENSG00000217408 SLC25A24 AL513327.1 ENSG00000249740 PRKCE METTL9 PHF13 BTBD8 TRUB2
ZSCAN21 ENSG00000215067 LOC124902860 LOC105378933 ZNF285 TIMM8B RNVU1-21 ERCC8 MPG AC064801.1 ENSG00000237389 MECOM ALKBH6 GGACT PCDHGA8 MGC16275 AL360182.2 ZNF529 CYP46A1 AL590644.1 TRGV5P RTKN2 KRT7 SKOR1 ENSG00000255835
LINC03125 ENSG00000275906 WARS1 EHD3 ENSG00000248101 TMEM132A ENSG00000250629 NUP107 ENSG00000279579 TMEM109 TAF8 ENSG00000235945 KIF1B SERPINH1 ZNF790 ENSG00000224897 GFPT2 ZNF850 LMO2 SLC44A4 FBXO22 CMAS TCHP TDG ENSG00000250247
FRMD6 AF129408.1 MRPL22 ZNF30 C11orf71 LINC01778 ENSG00000234565 AC005972.3 UTP3 BAMBI ENSG00000259160 LOC124900316 RNA5SP40 ZNF341 MCFD2-AS1 NEAT1 AC138207.4 AMMECR1 PRELID3B POLR2G HIP1 RNU6ATAC17P BRD10 CYB5R1 ENSG00000257599
AC113139.1 RIOK1 Z93930.2 MCOLN2 C18orf54 AL442128.2 ENSG00000272146 ENSG00000223495 C2CD3 SNORD26 GEMIN4 SLC25A36 HTR1E CCS METTL6 ENSG00000224829 IKBIP ENSG00000251619 NEUROG2-AS1 FAM13A ENSG00000226856 TAB2 BLTP3B-DT PRDX2 ENSG00000229407
ANKRD65 AC007663.3 TMEM171 ALDH1L1 CKAP2-DT PSD GCH1 ENSG00000279035 LOC124904039 NAA30 ARRDC1 CD2BP2 SSR1 SLC6A12 HSPE1-MOB4 ENSG00000218213 AC092120.1 STARD10 LINC01788 XPNPEP3 TMEM184C MRPS9-AS1 ENSG00000272057 H3C12 VSTM2A
RPS28P5 RPS2P53 LRPPRC TAPT1-AS1 KATNAL1 SEMA4D BAHD1 AL606537.1 LOC100422263 AP001062.3 ARK2N PTP4A2 CAPZB AL591623.1 APAF1 MAT2A ENSG00000216775 GRIN2C FOLR1 ZNF155 RNF213 RMND1 VIPAS39 PRELID3BP5 SCAMP3
PURA MZB1 ENSG00000232909 ENSG00000258539 AC078802.1 RNU6-1088P AC092295.1 GPRC5A OSGIN1 NAGPA-AS1 ACACA ADAMTS1 C20orf204 RIMKLA USP7 SESN2 ENSG00000216676 WIPF1 ENSG00000233547 ENSG00000225742 RBM34 CATSPER2P1 AC244517.9 ENSG00000237662 ENSG00000244331
TBX5 CABLES1 AC022762.1 KHDRBS2 ENSG00000230899 MILR1 CRYBG2 ENSG00000279283 SORL1 MAP7D1 RTN1 PCNA TRPV4 DNAH10 ANKRD17-DT ZBTB37 TAB3 ELOVL4 NSMCE2 ENSG00000280196 CLDND1-AS1 MIR556 RBM15-AS1 USP1 MTF1
CT70 ACYP1 CFAP70 AL449423.1 FZD5 LRRC20 LIPG VDR ZFAND3-DT ENSG00000238242 CEP72 AL031733.2 ENSG00000228044 ABCB6 LINC02357 AL356310.1 ZFR ZNF805 ENSG00000251151 ARHGAP31-AS1 DDHD1 RLIMP2 CREBL2 MRPL37 PRDX3
AOC1 ENSG00000188646 ST13P4 XRCC3 SOS1 SEMA4F AC114956.3 FHIT PRMT5-DT TMEM222 BCL11A AC105137.2 ZBTB20-AS4 ADAMTSL2 TBC1D1 TMEM200B PYGL PROS1 AL157944.1 CAB39L TNFSF12-TNFSF13 ENSG00000271002 RMP64 AGGF1P9 PLSCR2
ZNF174 CNN3 LINC02724 ENOSF1 ENSG00000275381 ZFYVE26 ADRA1A TSC22D4 BCORL1 HTR7 DCAF13 SH3RF3 ENSG00000241990 PRRT3-AS1 AC034238.2 MED1 DIP2A TBX22 AGO1 RN7SL525P MST1L SCGB2B2 PPIH TPT1 VKORC1L1
TP53TG1 RCN1 MIR618 SAT2 BTD NCOA4 ABCF2 ENSG00000228624 SNORD118 WNT2B SNRNP27 VDAC3 HLA-B ZNF532 SP7 ENSG00000270980 TRUB1 AC025370.1 RPL39 LPP-AS2 PTPRG ENSG00000228043 NDUFA3 LHFPL5 EOLA1-DT
MCCD1 GPR157 RGS9 OSBPL3 NUDT19P4 CROCC SLC37A4 MKNK2 MSANTD4 CDK5RAP1 SLC35E3 LINC01359 STUB1 EHMT2-AS1 ENSG00000257359 SFTPA2 VRK1 NIFK TMEM39A ENSG00000253079 CLNS1A EIF3E ENSG00000254496 ENSG00000144785 JAK1
SLC4A1AP UBE2D2 AKIRIN1 MOB3A SPIN3 Z99572.1 YIPF3 ENSG00000282995 NLK CDNF ZNF582-DT HPRT1 TTC7B ENSG00000267648 ENSG00000238275 PDCL MBNL3 CENPA TMEM263-DT ARL4D PARPBP ZC3H15 TRIO FTX NOL4
ENSG00000270992 DPF3 AL590648.2 IFI30 TRAF7 MYL3 ZNF83 HOXA2 DCTD PCDH18 ASPG UNC5C SEPTIN7P2 ENSG00000226472 RAB4B LOC93429 GRM3 DNAAF5 LRRTM4 AC008687.3 ENSG00000234457 YLPM1 RNF2 DIO3 FBXO46
KCTD2 CDC42BPB INPP5K UBE3A ENSG00000246889 IP6K2 HDAC3 GMCL1 BOLA1 LINC01376 LOC124907725 KIF25 HOXA6 FBXL4 ARHGEF6 ANKRD9 LAMTOR5-AS1 ZNF358 ENSG00000214106 GKAP1 CLIC5 GNA15-DT MTA2 ENSG00000256825 LTV1
SLC38A7 AC008655.1 LOC105372155 AL596202.1 NRG2 PEX11G MELK MYL6B COQ10A LATS2 AP001437.1 PDIA2 SDK1-AS1 EEF2K ZNF394 CD8A STRADB ENSG00000261427 MYOM2 WWP2 AL138966.2 ZNF761 RESF1 PPP3CB POR
TMEM200C CPSF7 EPHX4 COL11A2 TNFRSF10A TNK2 SKP1 KIF13B IMPDH1 SPHK2 CKAP5 ENSG00000236021 ASB16-AS1 DSE AL133387.1 C5orf15 PTENP1 CFAP90 XIRP1 LOC124900217 CNTNAP1 CFAP54 AL158211.3 PPIC HDDC3
TP73 NDUFB3 IFT74-AS1 CA10 TPMT TBL2 GLI3 ENSG00000258748 PTGES2 AC078776.1 HCG25 CCDC102B AC018926.1 ENSG00000226314 PDZD9 TRIOBP TLCD4 WDR5 TAF1A-AS1 ABCA15P DECR2 PIGUP1 LINC02611 ALG1L9P NIT2
SERF2 FKBP15 TNNC2 AC087521.3 FAAP20 AF111167.1 ENSG00000279430 TUSC1 AC025437.5 ITSN2 GNL3L ENSG00000170919 JTBP1 ZNF605 LINC02166 ING1 ST8SIA4 SEPHS1P6 STK10 SPEF2 ENSG00000276718 ZBTB44-DT MIR4799 IKBKB TECR
SCARNA20 ADAMTSL5 PHC1 ZNF473CR CATSPERG GOLGA3 CNTN1 ENSG00000280311 MARK3 HOXA-AS3 TM2D3 PHC3 SHC4 MIR3613 COX11 ENSG00000275919 TXNDC15 EIF4A3 LMAN1L KPNB1-DT LY6K ENSG00000254692 LOC124900426 ZNF582 ZNF540
ATP6V0A1 SLC25A26 PIP4K2A TPRA1 ADGRB3 SNRPD2 ZNF528-AS1 CKB CPNE8 TGFBR3 RPL17 TMSB4XP4 SKA3 WT1 MIR6882 RSPO3 AL589642.2 NMT2 AC103925.1 ALDH6A1 HDAC6 PLB1 HOXB5 LACC1 SYNPO
ENSG00000267048 STX18P1 AC067817.2 PPP1R9B ENSG00000234352 CLOCK C19orf25 ENSG00000151327 SNTA1 ENSG00000280132 SFPQ SCYL2P1 FBXO5 ENSG00000280852 CYFIP2 ENSG00000219553 ENSG00000206828 AL132655.3 EPHA5-AS1 TEX29 ENSG00000270761 HROB SCUBE2 RPL31 GIPR
FGFBP3 HIF1A MINCR NLGN4X ENSG00000254635 MBD6 AC018442.2 KRTAP5-14P ENSG00000279584 STK26 AC087239.1 RPL4 NXPH4 NANOS1 ENSG00000259983 INPP1 AL117348.1 NHLRC1 ZP3 ROGDI CAMK1G ARHGAP21 RNF181 TLDC2 ENSG00000278531
LINC01872 ENSG00000279993 IFRD2 LINC01143 DSC2 PTPMT1 GMPPB CILK1 PLOD1 GPR3 GASK1A PES1 STXBP5-AS1 LINC02519 CDC7 ATAD3A CHSY1 SIAE URI1 NFATC1 ARAP3 ELF1 SLC1A2-AS2 IKZF2 PTPN7
MIR6780B ENSG00000236894 ENSG00000234556 OST4 SNX4 TFEB ENSG00000250339 KIF3B RNVU1-15 DLL3 AC084018.2 CTDSPL2 CAMKMT SMYD3 RANBP3-DT AK6 AC132872.2 SNX7 AC131235.3 INO80C ST13P12 GTSE1 AC004918.4 ENSG00000188185 TTC39C-AS1
LRRC37A6P SDC4 STIM1 ENSG00000225302 ENSG00000265888 LOC101929270 CHMP3-AS1 ZNF165 KANK1 RMP24 ENSG00000243193 NHEJ1 AC005944.1 RNVU1-22 ENSG00000214210 CAV2 ENSG00000228801 TYMS SYTL1 CSTF1 FKBP3 ENSG00000218868 LINC00574 NAT14 ZNF286A
SVIL SART1 ENSG00000215353 MLF2 RRM2P2 CORO1C ZCCHC4 AL049840.5 RNU6-694P CLCN6 ZNF396 FAT3 RABL3 HIF3A TYMSP2 ACBD3 RN7SL55P CCDC85C CALHM2 YIPF6 COX16 KLHDC2 RNU6-318P FEZF1 LOC105371083
SPG11 XRCC6 GREB1 ISLR ENSG00000258605 C2CD2 CEROX1 KCP SLC39A1 DCAF5 LRRC37B CCNL1 AP000769.2 ARL2BPP10 DYNC1I1 MIR665 MTMR2 BORCS5 EIF1P4 ZNF525 SNX19 MIR4478 ETFB BAG6 LSM14B
TMEM144 MIR6080 ENSG00000231516 NPAS3 ASNSD1 FAM237A SYT9-AS1 FAM177B LINC02954 HDAC9 ITGAE ZFC3H1 MRGPRG-AS1 CKAP2 S100B SPAG4 ZNF627 UXT SOS2 LOC124904965 PPP1R12A-AS1 FAM24B MOSMO NCAPG AC034198.2
MICOS10-DT RASAL2-AS1 CACNA2D1 DDHD1-DT ENSG00000250560 MAP3K20 AC012615.1 AC106791.2 PEX14 ATP5PB NHS LINC00926 LOC124904795 TRAK1 ACOT12 TMEM44 LINC01275 AKAP10 MBIP RPP14 ENSG00000279814 GDPGP1 NHSL2 TMEM60 ENSG00000236773
SETD1A LPGAT1 COLQ ENSG00000236519 IFT46 FKRP SBF2-AS1 TIGD2 SRPRB MPDU1 GJC2 SRSF9 ERAP1 PRKAA2 MTNR1B PYCARD-AS1 TMEM255A DMRTC2 KHDC1-AS1 NR1I3 STXBP4 VPS45 RFX2 IL40 ZNF280C
MET SELENOOLP USP25 KRABD2 CPD CZIB GRP AL451069.2 RUSC1 MDM2 EXO1 DPY19L4 HPCAL1 AACS RPL37AP9 AC091965.1 CASK ENSG00000274420 DRC12 INPP5F CHGB PROKR1 TENT4A MAP3K6 KRT5
GINS3 TMEM242 MRAS ANKDD1A SPTAN1 XXYLT1 HSPB8 AC092807.3 PCAT19 PLCZ1 SENP6 ZNF26 MYLK3 SEC62 KIAA0930 NETO1 RLIMP3 BRINP3-DT GCFC2 SMURF2 DMPK KMT2E ENSG00000230053 C9orf85 ELP2
LOC112268252 ENSG00000224312 KCNB1 ENSG00000250329 Z97353.2 LHFPL4 CNOT1 SLC11A2 ENSG00000223476 ENSG00000249898 DCXR-DT ENSG00000168852 STX1B TNFRSF25 MAP3K14 CD58 SAMD4B THOC5 RN7SL2 STOML1 ORC3 COTL1 CRMP1 MARVELD1 MAPDA
SV2C ENSG00000255234 AC104129.1 CASP9 MYCN SLCO4A1 FUBP1 PIAS1 HOXB9 CMTM2 ENSG00000256720 BRI3 ZFP69B ACSS2 SEC14L6 SLC25A46 SLX4IP VSX2 VLDLR-AS1 EIF5B MT1HL1 ZNF433-AS1 MIR455 CPAP RPL9P32
SEPTIN7-DT TAF2 DNAI1 FHL1 DKKL1 MATN1 SYT12 MIR6757 AC068790.9 H2AC12 ENSG00000260219 TMC6 ZNF200 ACSM4 ITGA11 SCAND1 TP53BP1 TANGO2 ENSG00000260927 BTRC MED12L CYB5D2 PCOLCE-AS1 CCT6B ZDHHC23
MMUT ALG1L1P MVP MIR7977 MCTP1 LINC03235 ENSG00000230310 DCAF8-DT NREP NDUFC1 ENSG00000276089 APIP HMOX2 TRIM9 CREBRF PIK3CA-DT ENSG00000267552 ZNF667-AS1 AP000757.2 HNRNPR SFT2D1 CCDC163 BAZ2B LINC00261 EIF4E3
WDR87 EXD2 AC090115.1 CPLX1 GNB2 ENSG00000281126 ENSG00000281039 KIF2C SEPTIN7P9 ZNF232 AL807740.1 MDH2 MTFMT CDK13 LINC02210 SEPTIN5 ENSG00000244879 RPSAP65 CARD8 ENSG00000227513 RPL7AP26 ENSG00000214807 NDUFS3 LSAMP AL132801.1
SEPTIN11 ZNF329 AC080013.6 CMC2 ENSG00000214145 CEP131 LOC124905069 SOD3 TACC2 LRRC7 PSMD14-DT AL139384.2 FLI1 GGNBP2 NDRG2 AKAP13 SESN3 EPHA5 ATP6V0A2 POGZ NIPAL1 ENSG00000258457 CELF4 WFDC2 MROH7
VTA1 AKAP7 HOPX CLEC16A MRPS30 ZNF248 TMEM69 AMMECR1L ELOVL7 DERL3 TSSC4 PTMS AL354811.1 POMT2 AC008875.1 LOC101929269

Factor: ZBTB48 (zinc finger and BTB domain containing 48)
